# nuclear export

Organism: Mus musculus
Source: Gene Ontology annotations
Aspect: biological process
Evidence codes: EXP inferred from experiment; IBA biological aspect of ancestor; IDA direct assay; IEA electronic annotation; ISO sequence orthology; ISS sequence or structural similarity

The directed movement of substances out of the nucleus.

Genes annotated directly (13):
- Lsg1 (large 60S subunit nuclear export GTPase 1): involved in, ISS; IEA; ISO
- Ranbp2 (RAN binding protein 2): involved in, EXP PMID:27160050; IBA; ISO
- Ranbp1 (RAN binding protein 1): involved in, IBA
- Rita1 (RBPJ interacting and tubulin associated 1): involved in, IEA; IBA; ISO
- Eif4e (eukaryotic translation initiation factor 4E): involved in, IDA PMID:15574771
- Hnrnpa1 (heterogeneous nuclear ribonucleoprotein A1): involved in, ISS; IEA
- Atxn1 (ataxin 1): involved in, ISS; IEA; ISO
- Nemf (nuclear export mediator factor): involved in, IEA; ISO
- Cdkn1b (cyclin dependent kinase inhibitor 1B): involved in, IEA; ISO
- Rangap1 (RAN GTPase activating protein 1): involved in, EXP PMID:27160050; IBA; IEA; ISO
- Akap13 (A kinase anchor protein 13): involved in, ISO
- Ube2i (ubiquitin-conjugating enzyme E2I): involved in, EXP PMID:27160050; ISO
- Malt1 (MALT1 paracaspase): involved in, IEA; ISO

Genes annotated directly: involved in, IEA (5):
Ipo13 Nup42 Lzts2 Tnpo3 Eif4enif1

Complexes and other annotated entities (1):
- E3 ligase (RANBP2) complex: involved in, EXP PMID:27160050

Further genes annotated to more specific terms (111):
- 1700009N14Rik (RIKEN cDNA 1700009N14 gene)
- Adar (adenosine deaminase, RNA-specific)
- Ahcyl1 (S-adenosylhomocysteine hydrolase-like 1)
- Alyref (Aly/REF export factor)
- Alyref2 (Aly/REF export factor 2)
- Alyreffm1 (Aly/REF export factor family member 1)
- Alyreffm10 (Aly/REF export factor family member 10)
- Alyreffm3 (Aly/REF export factor family member 3)
- Ankle1 (ankyrin repeat and LEM domain containing 1)
- Bud23 (BUD23, rRNA methyltransferase and ribosome maturation factor)
- Calr (calreticulin)
- Casc3 (exon junction complex subunit)
- Cchcr1 (coiled-coil alpha-helical rod protein 1)
- Chp1 (calcineurin-like EF hand protein 1)
- Chtop (chromatin target of PRMT1)
- Cse1l (chromosome segregation 1 like)
- Ddx19a (DEAD box helicase 19a)
- Ddx25 (DEAD box helicase 25)
- Ddx39a (DEAD box helicase 39a)
- Ddx39b (DEAD box helicase 39b)
- Desi1 (desumoylating isopeptidase 1)
- Egr2 (early growth response 2)
- Eif4a3 (eukaryotic translation initiation factor 4A3)
- Eif4a3l1 (eukaryotic translation initiation factor 4A3 like 1)
- Eif4a3l2 (eukaryotic translation initiation factor 4A3 like 2)
- Eif6 (eukaryotic translation initiation factor 6)
- Eny2 (ENY2 transcription and export complex 2 subunit)
- Fmr1 (fragile X messenger ribonucleoprotein 1)
- Frat1 (frequently rearranged in advanced T cell lymphomas)
- Fyttd1 (forty-two-three domain containing 1)
- Gle1 (GLE1 RNA export mediator)
- Gsk3b (glycogen synthase kinase 3 beta)
- Hnrnpa2b1 (heterogeneous nuclear ribonucleoprotein A2/B1)
- Hspa9 (heat shock protein family A (Hsp70) member 9)
- Iws1 (IWS1, SUPT6 interacting protein)
- Ltv1 (LTV1 ribosome biogenesis factor)
- Magoh (mago homolog, exon junction complex core component)
- Magohb (mago homolog B, exon junction complex core component)
- Mcm3ap (minichromosome maintenance complex component 3 associated protein)
- Mettl14 (methyltransferase 14, N6-adenosine-methyltransferase subunit)
- Mettl3 (methyltransferase 3, N6-adenosine-methyltransferase complex catalytic subunit)
- Ncbp1 (nuclear cap binding protein subunit 1)
- Ncbp2 (nuclear cap binding protein subunit 2)
- Ncbp3 (nuclear cap binding subunit 3)
- Nmd3 (NMD3 ribosome export adaptor)
- Nop9 (NOP9 nucleolar protein)
- Npm1 (nucleophosmin 1)
- Nup107 (nucleoporin 107)
- Nup133 (nucleoporin 133)
- Nup153 (nucleoporin 153)
- Nup155 (nucleoporin 155)
- Nup160 (nucleoporin 160)
- Nup188 (nucleoporin 188)
- Nup214 (nucleoporin 214)
- Nup62 (nucleoporin 62)
- Nup62cl (nucleoporin 62 C-terminal like)
- Nup85 (nucleoporin 85)
- Nup88 (nucleoporin 88)
- Nup93 (nucleoporin 93)
- Nup98 (nucleoporin 98)
- Nutf2 (nuclear transport factor 2)
- Nxf1 (nuclear RNA export factor 1)
- Nxf2 (nuclear RNA export factor 2)
- Nxf3 (nuclear RNA export factor 3)
- Nxf7 (nuclear RNA export factor 7)
- Nxt1 (NTF2-related export protein 1)
- Nxt2 (nuclear transport factor 2-like export factor 2)
- Pabpn1 (poly(A) binding protein, nuclear 1)
- Pcid2 (PCI domain containing 2)
- Phax (phosphorylated adaptor for RNA export)
- Pkd1 (polycystin 1, transient receptor potential channel interacting)
- Poldip3 (polymerase (DNA-directed), delta interacting protein 3)
- Pom121 (nuclear pore membrane protein 121)
- Pom121l2 (POM121 transmembrane nucleoporin like 2)
- Rae1 (ribonucleic acid export 1)
- Ran (RAN, member RAS oncogene family)
- Ranbp17 (RAN binding protein 17)
- Ranbp3 (RAN binding protein 3)
- Ranbp3l (RAN binding protein 3-like)
- Rasl2-9 (RAS-like, family 2, locus 9)
- Rbm15b (RNA binding motif protein 15B)
- Rbm33 (RNA binding motif protein 33)
- Rbm8a (RNA binding motif protein 8a)
- Rps15 (ribosomal protein S15)
- Sarnp (SAP domain containing ribonucleoprotein)
- Sdad1 (SDA1 domain containing 1)
- Sem1 (SEM1, 26S proteasome complex subunit)
- Sfn (stratifin)
- Smurf1 (SMAD specific E3 ubiquitin protein ligase 1)
- Srsf3 (serine and arginine-rich splicing factor 3)
- Ssb (small RNA binding exonuclease protection factor La)
- Strada (STE20-related kinase adaptor alpha)
- Stradb (STE20-related kinase adaptor beta)
- Tgfb1 (transforming growth factor, beta 1)
- Thoc1 (THO complex 1)
- Thoc2 (THO complex 2)
- Thoc2l (THO complex subunit 2-like)
- Thoc3 (THO complex 3)
- Thoc5 (THO complex 5)
- Thoc6 (THO complex 6)
- Thoc7 (THO complex 7)
- Tpr (translocated promoter region, nuclear basket protein)
- Xpo1 (exportin 1)
- Xpo4 (exportin 4)
- Xpo5 (exportin 5)
- Xpo6 (exportin 6)
- Xpo7 (exportin 7)
- Xpot (exportin, tRNA (nuclear export receptor for tRNAs))
- Ythdc1 (YTH domain containing 1)
- Zc3h11a (zinc finger CCCH type containing 11A)
- Zc3h11d (zinc finger CCCH-type containing 11D)

Identifier: GO:0051168
Synonyms: export from nucleus; nucleus export; substance nuclear export
Parent terms: is a nucleocytoplasmic transport
Child terms with annotated genes: ribosomal subunit export from nucleus (15); RNA export from nucleus (78); protein export from nucleus (35)
